Relations of Homo sapiens APCDD1L in MSigDB transcription factor motif sets, through Pathway Commons

APCDD1L has its expression controlled by RUNX2.